Organism: Drosophila melanogaster
Source: TFLink, small- and large-scale evidence

Targets (154):
aay, Abca3, Acat1, Ank, anne, anox, Arl4, Art3, ASPP, Atg4b, bic, Brf, CAH2, CaMKI, Cds, CG10747, CG11076, CG11145, CG11145-RA, CG12214-RB, CG13390, CG13390-RA, CG13896, CG13921, CG13921-RC,
CG14339, CG14442, CG14442-RA, CG15653, CG15653-RA, CG1674, CG17294, CG1737, CG17574, CG31522, CG31522-RD, CG32369, CG33256-RA, CG33714-RA, CG33792, CG34126, CG34126-RB, CG4610, CG46385, CG5793, CG5916, CG6023, CG6204, CG6225, CG6834,
CG7099, CG7379, CG7798, CG8079, CG8187, CG8841, CG8892, CHMP2B, Cht8, Coq7, Cpr, Cpr51A, Ctr9, D2hgdh, dpr14, Drat, eIF2Bbeta, elav, elm, ETHR, ETHR-RA, Fhos, Fkbp14, fliI, Fmo-2,
Fum1, garz, Gpdh1, Graf, Grip, GstE13, gw, Hcf, Hibch, HmgZ, htk, Idh, Idh-RC, Idh3b, Ing5, jar, l(2)34Fd, Lk6, Lmpt, Mal-A5, Marf, mav, MED27, MFS10, Mic26-27,
mIF2, mlt, mRpL23, mRpL3, mRpL41, mRpL54, mRpS10, Msp300, mud, muskelin, MYPT-75D, ND-49, ND-ASHI, NdufV3, nej, Nhe3, Nt5a, org-1, Pex1, ph-p, PMCA, PolrMT, Prm, Pyroxd1, rdgBbeta,
Reg-5, REPTOR, Rnf11, RpS3A, RpS4, sds22, Sec10, Sfp26Ad, Sfxn1-3, SLIRP1, slmb, SMC6, Smvt, sni, spidey, St1, swa, Taf4, Tcs5, tea, Tina-1, Tm1, Trxr1, tty, Uba2,
Ugalt, uri, Vha36-1, Zip102B

Transcription factor: Pdp1 (PAR-domain protein 1)
